Lissencephaly X-linked
Homo sapiens, Enrichr library Rare Diseases GeneRIF ARCHS4 Predictions

Set type: genes associated with a disease
Resource: https://www.ncbi.nlm.nih.gov/gene/about-generif

Genes (200):
PKIA, TTC9B, TUBB3, CTNNA2, GRIA2, BLCAP, KIDINS220, PIK3R3, NGRN, ANK2, ACTL6B, CDH4, HSDL1, SRGAP3, SOX4, DDAH2, MSANTD3-TMEFF1, BASP1, MAPT, MEX3A, KLC1, GPC2, FAM171A2, ST8SIA2, SRRM4,
ZFHX4, UBE2E3, MACROH2A2, TUBB, CADM2, PCDHGB6, ELAVL4, DPYSL4, MAGED1, CHRNA4, NCAM1, MAGED4, DRAXIN, TRIM2, BMERB1, YWHAQ, CDH2, PNMA2, TUBA1A, STMN4, TTC3, PFN2, SYT11, KLF7, APBA2,
FAXC, KIAA0408, SLIT1, RTN1, NOVA1, CELF5, KIF21A, FNBP1L, PAK5, ISLR2, DLX1, CDK5R1, TUBB2B, GNG3, MYT1L, DCC, GPM6A, NREP, KIF3C, YWHAE, MORN4, JAKMIP2, CNIH2, NRXN3, XPR1,
MAP6, SETBP1, MEIS3, DCLK1, DPYSL2, INA, MLLT11, PGM2L1, UCHL1, ELAVL2, DPYSL5, RUFY3, PPP2R2B, RP3-403A15.5, STOX2, MAST1, APBB1, TUBAP2, RBFOX2, PNMA1, NSG2, STMN2, NDN, CLASP2, CEP170,
SCN3B, DBN1, SLC4A8, RAB3C, NRXN1, ATL1, WDR47, PHF21B, DNER, AKAP6, CELF3, CLIP3, CELF4, XKR4, STMN1, CBX5, ELAVL3, PJA1, PNMA8A, PPP2R1A, PGAP1, KIAA1549, NACAD, GSTA4, PAK3,
CSRNP3, ZIC1, MAPK10, L1CAM, KIF1B, WSB1, CCDC184, PCDHB2, TMEM35A, EFR3B, NFASC, CNTNAP2, MAP2, KLHL7, TRO, FEZ1, SCN3A, NLGN3, GNG2, APLP1, GAP43, NSG1, ABI2, TAGLN3, ATXN7L3B,
HECW1, JPT1, NOVA2, ENO2, PAFAH1B3, GRIA1, NMNAT2, RTN3, NBEA, ATAT1, CD200, SBK1, SEPTIN3, TERF2IP, NTRK3, REEP1, RAB3A, DPYSL3, SOX11, MARCKSL1, FZD3, KIF5C, MAGED4B, KIF3A, WASF1,
PCBP4, GDI1, IFT81, CRMP1, USP11, GDAP1L1, MAP1B, KALRN, ZC2HC1A, DYNC1I2, FXYD6, TENM4, MATCAP1, MYT1, ATCAY, SLITRK1, TUBB2A, BEX1, GNG4, LHX2, KIFAP3, C14orf132, ADGRL3, TCAF1, POU3F3
